cardiocyte differentiation
Mus musculus, Gene Ontology annotations

The process in which a relatively unspecialized cell acquires the specialized structural and/or functional features of a cell that will form part of the cardiac organ of an individual.

Identifier: GO:0035051
Synonyms: cardiac cell differentiation; heart cell differentiation
Parent terms: is a cell differentiation; part of heart development
Child terms with annotated genes: cardiac septum cell differentiation (5); cardiac endothelial cell differentiation (8); cardioblast differentiation (14); cardiac cell development (89); cardiac muscle cell differentiation (124); cardiac cell fate commitment (13); cardiac fibroblast cell differentiation (5); cardiac neuron differentiation (1); cardiac vascular smooth muscle cell differentiation (16); cardiac neural crest cell differentiation involved in heart development (15); endocardial cushion cell differentiation (2)
Aspect: biological process
Evidence codes: ISO sequence orthology

Genes annotated directly (1):
- Bmp2 (bone morphogenetic protein 2): acts upstream of or within, ISO PMID:15110716 | involved in, ISO

Further genes annotated to more specific terms (161):
3425401B19Rik, Abcb1a, Abcc2, Abcg2, Acadm, Actc1, Actn2, Acvr1, Acvr1b, Adprhl1, Adra1a, Adra1b, Agt, Agtr2, Akap13, Alpk2, Alpk3, Ang2, Ankrd11, Arid1a, Asb2, Atg5, Atg7, AW551984, Bmp10,
Bmp4, Bmpr1a, Cacybp, Calr, Camk2d, Cav3, Cavin4, Cby1, Ccnb1, Cdc42, Cdk1, Cited2, Cripto, Csrp3, Ctcf, Ctnnb1, Cxadr, Dicer1, Ece2, Edn1, Ednra, Eef1ece2, Eomes, Fhl2, Fhod3,
Folr1, Foxp1, Gata4, Gata6, Greb1l, Grem1, Gsk3b, Hand2, Hdac2, Hes1, Hey2, Hnrnpu, Ift20, Ift88, Inhba, Irx3, Isl1, Itgb1, Jag1, Kcnj8, Kdm6b, Large1, Lmna, Lrrc10, Maml1,
Map2k4, Mapk1, Mapk3, Mef2c, Meis1, Mesp1, Met, Mir143, Mir145a, Mir208a, Mir452, Mtor, Myh10, Myh11, Myh6, Myl2, Mylk2, Mylk3, Myo18b, Myocd, Myod1, Naglu, Nebl, Nkx2-5, Nkx2-6,
Notch1, Nox4, Nppa, Nrap, Nrg1, Pax3, Pbrm1, Pdcd4, Pdgfb, Pdgfra, Pdgfrb, Pdlim5, Pitx2, Plec, Popdc1, Popdc2, Prickle1, Prkg1, Prok2, Prox1, Rara, Rarb, Rbpj, Rest, Rxra,
Rxrb, Sgcb, Sgcd, Shox2, Sik1, Sirt6, Slc8a1, Slc9a1, Smad4, Smad6, Sorbs2, Sox17, Sox18, Sox6, Speg, Spry1, Srf, T, Tbx18, Tbx2, Tbx3, Tbx5, Tcap, Tenm4, Tgfb2,
Tgfbr3, Tsc1, Ttn, Twist1, Vangl2, Vcam1, Vegfa, Wnt3a, Wt1, Xirp1, Zmpste24
